Organism: Homo sapiens
Source: Gene Ontology annotations
Aspect: molecular function
Evidence codes: IBA biological aspect of ancestor; IDA direct assay

Genes annotated directly (1):
- HMCES (5-hydroxymethylcytosine binding, ES cell specific): enables, IDA PMID:30554877; IDA PMID:31235913; IDA PMID:36608669; IBA

GO term: protein-DNA covalent cross-linking activity
Catalysis of the cross-link between a protein and a DNA abasic site, forming a thiazolidine linkage between a DNA ring-opened abasic site and the alpha-amino and sulfhydryl substituents of cysteine residue of the protein.
Identifier: GO:0160129
Parent terms: is a lyase activity
